# tffviia

Organism: Homo sapiens
Source: Harmonizome dataset GeneRIF Biological Term Annotations
Set type: biological term
Association: gene-biological term associations from literature-supported statements describing functions of genes
Measurement: association by literature curation

Genes (12):
- CXCL8 (C-X-C motif chemokine ligand 8)
- EGFR (epidermal growth factor receptor)
- EPHA2 (EPH receptor A2)
- EPHB2 (EPH receptor B2)
- F10 (coagulation factor X)
- F2RL1 (F2R like trypsin receptor 1)
- F3 (coagulation factor III, tissue factor)
- F5 (coagulation factor V)
- F7 (coagulation factor VII)
- NFKB1 (nuclear factor kappa B subunit 1)
- PLAUR (plasminogen activator, urokinase receptor)
- PTK2B (protein tyrosine kinase 2 beta)
